Compound: BESIPIRDINE
Species: Homo sapiens
Database: Probes & Drugs

Targets (12):
- ADRA1A (adrenoceptor alpha 1A): biochemical pActivity 5.0
- ADRA1B (adrenoceptor alpha 1B): biochemical pActivity 5.0
- ADRA1D (adrenoceptor alpha 1D): biochemical pActivity 5.0
- ADRA2A (adrenoceptor alpha 2A): biochemical pActivity 6.54
- ADRA2B (adrenoceptor alpha 2B): biochemical pActivity 6.54
- ADRA2C (adrenoceptor alpha 2C): biochemical pActivity 6.54
- CHRM1 (cholinergic receptor muscarinic 1): biochemical pActivity 6.03
- CHRM2 (cholinergic receptor muscarinic 2): biochemical pActivity 6.03
- CHRM3 (cholinergic receptor muscarinic 3): biochemical pActivity 6.03
- CHRM4 (cholinergic receptor muscarinic 4): biochemical pActivity 6.03
- CHRM5 (cholinergic receptor muscarinic 5): biochemical pActivity 6.03
- SLC6A2 (solute carrier family 6 member 2): biochemical pActivity 6.37
